MP:0003390 lymphedema
Mus musculus, Enrichr library MGI Mammalian Phenotype 2017

Set type: genes associated with a phenotype

Genes (9):
- Gjb2 (gap junction protein, beta 2)
- Vegfc (vascular endothelial growth factor C)
- Ptpn14 (protein tyrosine phosphatase, non-receptor type 14)
- Cdh5 (cadherin 5)
- Adm (adrenomedullin)
- Flt4 (FMS-like tyrosine kinase 4)
- Calcrl (calcitonin receptor-like)
- Ramp2 (receptor (calcitonin) activity modifying protein 2)
- Foxc2 (forkhead box C2)
